high myopia-sensorineural deafness syndrome
Homo sapiens, GenCC gene-disease validity submissions

Identifier: MONDO:0009082

Genes (1):
- SLITRK6 (SLIT and NTRK like family member 6): moderate (autosomal recessive, Ambry Genetics); definitive (autosomal recessive, ClinGen) PMID:19936227 PMID:23543054; strong (autosomal recessive, Labcorp Genetics (formerly Invitae)) PMID:247920 PMID:248182; supportive (autosomal recessive, Orphanet) PMID:23543054; 2 more
